Organism: Homo sapiens
Source: ChEA3 tissue library, colon
Content: genes co-expressed with the factor in samples of this tissue

Co-expressed genes (300):
PIN1, RP11-77K12.1, CAAP1, SLC29A3, DDX20, POMK, BLOC1S4, ABCC11, BOLA3, FSAF1, NDUFA7, EMC4, OXNAD1, TBC1D31, F8A3, AUP1, C19orf53, MARCHF3, ECD, RP11-196G11.1, CCDC159, ZNF226, COMMD7, POLR2I, ZNF576,
COPS5, NOL7, LRRC24, ZNF691, GTF2E1, DTNBP1, OTUB1, PCTP, PEX14, BBS1, CHMP6, NAA16, CTC-487M23.8, PSMD10, EXOSC3, RP11-561C5.4, UBE2L5, MFSD8, AC104532.2, GARIN5A, DFFB, TMED5, PEX16, ZNF606, TRIP4,
ZNF232, PRSS3, ZNF706, ATF1, RP11-20I23.3, CDPF1, SH3BGRL3, ZFP64, C14orf119, SNAPC2, RP11-849H4.2, C12orf43, SPRTN, MRPL43, AC011513.3, RETREG3, ATAT1, C1orf210, NDUFC2-KCTD14, DPY19L2P3, GALT, BORCS8-MEF2B, RP11-244H3.4, RP11-371E8.4, TMEM134,
ISCA1, RSBN1L, METAP1, ABHD13, SPA17, RP11-80H5.5, NELFE, INTS4, EIF2B1, AC241585.1, TSLIG1, FARS2, TMSB4XP4, MIF4GD, FOLR2, HAUS7, PLPBP, GSS, ZNF687, DAD1, NPHP3-ACAD11, BFAR, SDAD1, ASCC1, ABHD14B,
OGFOD1, DCAKD, TTLL4, STX5, PIP4K2C, DNAJC15, PIK3R2, ADGRF3, ZNF507, GOLGA7, ZNHIT6, PKN2, COPE, GTF3C5, OSGIN1, C1orf52, MPV17, KXD1, PEDS1, ANKMY1, MRFAP1L1, NDUFB6, DCAF6, STAM2, RBX1,
WASH3P, ETFRF1, ATP6AP1, CYTH1, TIGAR, ABHD8, AC004980.7, PTPDC1, PPP1R7, PLPP6, LAMTOR1, CCL15-CCL14, RNF5, DDX49, COA4, BRK1, MANSC1, RNF146, ZNRF2, TTC33, CH507-9B2.1, AIFM2, CDADC1, TMEM69, ATP5MJ,
SBDSP1, DMAC1, SNU13, ZNF346, UFM1, GATB, ATP5PF, RP11-404P21.8, CAMTA1, SOCS4, MSL2, MCEE, KGD4, CENPM, NDUFA12, REEP4, RP11-302M6.4, SNURF, ADRM1, TMEM143, METTL14, SLC25A53, CISD1, IQSEC2, NUDT16L2P,
OST4, TMEM230, FKBP2, SRPRB, SYNJ2BP-COX16, TENT2, PIGF, ATP23, YIPF5, RP11-26J3.4, C10orf95, SQOR, PFN1, CCNT2, SMIM15, PRR15L, ORC3, CARINH, ARL6IP6, RP11-977G19.10, CDK2AP2, LLPH, ANAPC10, TAMM41, COG1,
BTD, BRME1, SUPT3H, CWC22, SPRYD4, YIPF2, SLC38A6, PDSS2, SFXN5, UBE2E2, RP11-474G23.1, RP5-874C20.8, MAT2B, PMF1-BGLAP, SIRT7, MRPL34, ALG9, AK8, LGALS3, RP4-613B23.5, TCHP, NDUFA3, SPATA2L, BIN3, ZNF767P,
TMEM187, C9orf152, AL358852.1, ERCC8, RANBP3, LONRF3, RPP25L, SOX30, OLFML3, PDCL3, TMEM217, SNRNP40, TOP3A, DHX16, CYP39A1, SNX8, PSTK, SLC35A4, LINS1, OGDH, TPST2, NRF1, CXCL14, DNAJC17, CPSF4,
CUX1, SLC25A15, FLYWCH2, RP11-255H23.2, LXN, RAD51B, JOSD2, EIF4G2, GNG5, ZP3, RPS27L, EAF2, DHRS4, RP1-169K13.3, POLE2, TMLHE, RPH3AL, CHCHD5, B3GNT8, FLAD1, CINP, ZCCHC10, RNF25, HACE1, NAA38,
RIT1, STX8, CCR10, IFI35, TAPBP, CCDC92B, SLC35E2A, SUCLG1, FPGT, PPDPF, MKRN2OS, CARD19, TICAM2, UBQLN4, MAP1LC3A, ZBTB45, RP11-497H16.7, ST6GALNAC4, H2BC7, ATOH1, TPP1, POU2F1, SPIDR, MTRR, DDX12P

Transcription factor: DR1 (down-regulator of transcription 1)
